Organism: Gallus gallus
Source: Gene Ontology annotations
Aspect: biological process
Evidence codes: TAS traceable author statement

Genes annotated directly (1):
- TBX5 (T-box 5): involved in, TAS PMID:15302601

Further genes annotated to more specific terms (4):
AFF3, OSR1, TWIST1, WNT8A

GO term: hindlimb morphogenesis
The process in which the anatomical structures of the hindlimb are generated and organized.
Identifier: GO:0035137
Parent terms: is a limb morphogenesis
Child terms with annotated genes: embryonic hindlimb morphogenesis (4)
